# Sensory neuropathy

Organism: Homo sapiens
Source: Enrichr library DisGeNET
Set type: genes associated with a disease
Resource: https://www.disgenet.org

Genes (80):
- ABCB1 (ATP binding cassette subfamily B member 1)
- GJB1 (gap junction protein beta 1)
- AR (androgen receptor)
- ARL6IP1 (ARL6 interacting reticulophagy regulator 1)
- ERCC4 (ERCC excision repair 4, endonuclease catalytic subunit)
- WNK1 (WNK lysine deficient protein kinase 1)
- LITAF (lipopolysaccharide induced TNF factor)
- SOD1 (superoxide dismutase 1)
- GJC2 (gap junction protein gamma 2)
- FGD4 (FYVE, RhoGEF and PH domain containing 4)
- SLC33A1 (solute carrier family 33 member 1)
- NEFL (neurofilament light chain)
- PMP22 (peripheral myelin protein 22)
- TRPV4 (transient receptor potential cation channel subfamily V member 4)
- ABCG2 (ATP binding cassette subfamily G member 2 (JR blood group))
- IARS2 (isoleucyl-tRNA synthetase 2, mitochondrial)
- MAD2L1BP (MAD2L1 binding protein)
- ATL1 (atlastin GTPase 1)
- GPT (glutamic--pyruvic transaminase)
- SCN9A (sodium voltage-gated channel alpha subunit 9)
- GNB4 (G protein subunit beta 4)
- IGAN1 (IgA nephropathy)
- BSCL2 (BSCL2 lipid droplet biogenesis associated, seipin)
- TFG (trafficking from ER to golgi regulator)
- FSCN1 (fascin actin-bundling protein 1)
- MPZ (myelin protein zero)
- SMN2 (survival of motor neuron 2, centromeric)
- ERLIN2 (ER lipid raft associated 2)
- THAS (thoracoabdominal syndrome)
- ATL3 (atlastin GTPase 3)
- KCNS1 (potassium voltage-gated channel modifier subfamily S member 1)
- SPG11 (SPG11 vesicle trafficking associated, spatacsin)
- VPS13A (vacuolar protein sorting 13 homolog A)
- CACNA1A (calcium voltage-gated channel subunit alpha1 A)
- FLVCR1 (FLVCR choline and heme transporter 1)
- RNMT (RNA guanine-7 methyltransferase)
- SPTLC1 (serine palmitoyltransferase long chain base subunit 1)
- NGF (nerve growth factor)
- AIFM1 (apoptosis inducing factor mitochondria associated 1)
- RAB7A (RAB7A, member RAS oncogene family)
- PRPS1 (phosphoribosyl pyrophosphate synthetase 1)
- GCH1 (GTP cyclohydrolase 1)
- MTMR2 (myotubularin related protein 2)
- POLG (DNA polymerase gamma, catalytic subunit)
- VEGFA (vascular endothelial growth factor A)
- XRCC4 (X-ray repair cross complementing 4)
- NOTCH3 (notch receptor 3)
- VHL (von Hippel-Lindau tumor suppressor)
- SPTLC3 (serine palmitoyltransferase long chain base subunit 3)
- AKR1B1 (aldo-keto reductase family 1 member B)
- FZD3 (frizzled class receptor 3)
- GDAP1 (ganglioside induced differentiation associated protein 1)
- XPC (XPC complex subunit, DNA damage recognition and repair factor)
- TNXB (tenascin XB)
- DST (dystonin)
- EGR2 (early growth response 2)
- SLC12A6 (solute carrier family 12 member 6)
- NDRG1 (N-myc downstream regulated 1)
- EPHA5 (EPH receptor A5)
- GPAA1 (glycosylphosphatidylinositol anchor attachment 1)
- KIF1B (kinesin family member 1B)
- SLC3A2 (solute carrier family 3 member 2)
- TNF (tumor necrosis factor)
- DNMT1 (DNA methyltransferase 1)
- CCT5 (chaperonin containing TCP1 subunit 5)
- ETFDH (electron transfer flavoprotein dehydrogenase)
- PRX (periaxin)
- SMN1 (survival of motor neuron 1, telomeric)
- COMP (cartilage oligomeric matrix protein)
- FXN (frataxin)
- RAB7B (RAB7B, member RAS oncogene family)
- MUC1 (mucin 1, cell surface associated)
- DYNC1H1 (dynein cytoplasmic 1 heavy chain 1)
- APOE (apolipoprotein E)
- MT-ATP6 (mitochondrially encoded ATP synthase 6)
- IL4 (interleukin 4)
- DNM2 (dynamin 2)
- PGF (placental growth factor)
- TTPA (alpha tocopherol transfer protein)
- CCT4 (chaperonin containing TCP1 subunit 4)
